Disease: Lynch syndrome 2
Species: Homo sapiens
Database: GenCC gene-disease validity submissions
Identifier: MONDO:0012249

Genes (1):
- MLH1 (mutL homolog 1): definitive (autosomal dominant, Ambry Genetics); strong (autosomal dominant, Genomics England PanelApp)
